# ICD10:A8

Organism: Homo sapiens
Source: DISEASES (Jensen lab), knowledge channel; confidence from 1 to 5

Genes annotated directly: confidence 4, AmyCo (10):
- APCS (amyloid P component, serum)
- APOE (apolipoprotein E)
- APP (amyloid beta precursor protein)
- C1QA (complement C1q A chain)
- C1QB (complement C1q B chain)
- C1QC (complement C1q C chain)
- C3 (complement C3)
- PRNP (prion protein (Kanno blood group))
- YWHAE (tyrosine 3-monooxygenase/tryptophan 5-monooxygenase activation protein epsilon)
- YWHAZ (tyrosine 3-monooxygenase/tryptophan 5-monooxygenase activation protein zeta)
